(1->3)-beta-D-glucan binding
Mus musculus, Gene Ontology annotations

Binding to a (1->3)-beta-D-glucan.

Identifier: GO:0001872
Synonyms: 1,3-beta-D-glucan binding
Parent terms: is a polysaccharide binding
Aspect: molecular function
Evidence codes: IBA biological aspect of ancestor; IDA direct assay; IEA electronic annotation; IMP mutant phenotype; ISO sequence orthology

Genes annotated directly (4):
- Klrh1 (killer cell lectin-like receptor subfamily H, member 1): enables, IEA
- Cd209b (CD209b antigen): enables, IDA PMID:14707091
- Ptx3 (pentraxin related gene): enables, IMP PMID:14726497
- Clec7a (C-type lectin domain family 7, member a): enables, IDA PMID:12163569; IDA PMID:14698225; IDA PMID:14707091; IDA PMID:15213161; 4 more
